FOXA2 Signaling in Prostate Cancer
Homo sapiens, Enrichr library Elsevier Pathway Collection

Set type: genes taking part in a curated pathway
Resource: http://www.transgene.ru/disease-pathways/

Genes (18):
HIF1A, PA2G4, FOXA1, EGLN2, AGR2, SIAH1, SIAH2, ADM, EGLN3, FOXA2, AR, CTNNB1, EP300, GDF15, SOX9, VHL, HIF1AN, HIPK2
